# 15265009-TableS1

Organism: Homo sapiens
Source: Harmonizome dataset GeneSigDB Published Gene Signatures
Set type: PubMedID
Association: gene-PubMedID associations by PubMedID of publication reporting gene signature
Measurement: association by data aggregation

Genes (33):
- AGXT (alanine--glyoxylate aminotransferase)
- ANXA13 (annexin A13)
- ARSA (arylsulfatase A)
- AZGP1 (alpha-2-glycoprotein 1, zinc-binding)
- BNIP3L (BCL2 interacting protein 3 like)
- BTG2 (BTG anti-proliferation factor 2)
- CCDC28A (coiled-coil domain containing 28A)
- DPYSL2 (dihydropyrimidinase like 2)
- DYNC2LI1 (dynein cytoplasmic 2 light intermediate chain 1)
- FCGRT (Fc gamma receptor and transporter)
- FOS (Fos proto-oncogene, AP-1 transcription factor subunit)
- H2AC19 (H2A clustered histone 19)
- IFI27 (interferon alpha inducible protein 27)
- ISG20 (interferon stimulated exonuclease gene 20)
- JUN (Jun proto-oncogene, AP-1 transcription factor subunit)
- JUND (JunD proto-oncogene, AP-1 transcription factor subunit)
- KRT20 (keratin 20)
- LGALS2 (galectin 2)
- LTB (lymphotoxin beta)
- MAOA (monoamine oxidase A)
- MDK (midkine)
- MFGE8 (milk fat globule EGF and factor V/VIII domain containing)
- MTSS1 (MTSS I-BAR domain containing 1)
- MXD4 (MAX dimerization protein 4)
- NME4 (NME/NM23 nucleoside diphosphate kinase 4)
- PDK2 (pyruvate dehydrogenase kinase 2)
- SOX4 (SRY-box transcription factor 4)
- TFF3 (trefoil factor 3)
- TRAK2 (trafficking kinesin protein 2)
- TRAPPC6A (trafficking protein particle complex subunit 6A)
- TTR (transthyretin)
- ZKSCAN1 (zinc finger with KRAB and SCAN domains 1)
- ZNF165 (zinc finger protein 165)

Study: PMID:15265009
Link: http://genesigdb.org/genesigdb/signaturedetail.jsp?signatureId=15265009-TableS1
